# PGR (progesterone receptor)

Organism: Homo sapiens
Source: ChEA3 tissue library, cervix
Content: genes co-expressed with the factor in samples of this tissue

Co-expressed genes (300):
FREM1, APOD, ACTG2, PI16, TMEM132C, SLIT3, IGKV2-30, ITGA9, IGKC, NRXN2, PODN, DES, PRICKLE2, IGKV2D-28, CD27, IGF2, LMCD1, FAM228A, IGKV1-9, ADAMTS19, SBSN, CILP, LMOD1, SPON1, PRKG1,
MYH11, TRIL, RAI2, IGKV1-6, SLC1A7, SEC16B, SSPN, GASK1A, GDF7, ASXL3, ADGRF5, RIMBP2, IQSEC3, SEMA6A, IGSF22, ABCB4, FXYD6, AF011889.5, RP11-248C1.3, CLSTN2, CLVS2, ARSL, CCL14, CDR1, ZCCHC12,
ST6GALNAC6, ADCY4, IGKJ3, LDB2, LAMA2, FIGNL2, CSPG4P11, ALDH3B2, NEFL, TRIOBP, FER1L6, RP11-301M17.1, TEX26, RP11-266K4.1, ETNK2, PLAC9, RTL1, GLUD2, DPYS, RNASE4, AL365273.1, ENPP7P5, LINC02881, DIRC3, ZCCHC18,
XYLT1, ADH1A, RP11-903H12.5, RP13-726E6.2, TREH, EVX1, ABHD16A, LGR5, NTF3, WFIKKN2, TPBGL, RP11-89K11.1, ACSM5, PKHD1L1, FAM90A26, ATE1OSP, IQUB, DSG1, ACSM1, H3-7, SMIM10L2A, RP11-182J1.14, RPL23AP49, NRXN1, RP11-206L10.8,
LAMP5, ZNF423, RP11-478C6.2, RAB44, GUCY2C, GPAA1P1, THBS4, OR7E101P, DDIT4L, STARD5, SHISA6, CAPN3, CALML3, AC055876.1, DEFB109D, PGBD4P3, TSPEAR, FAM3D, TRIM26BP, RFLNA, SPDYE18, UBE2Q2P16, RP11-522B15.6, RP11-236F9.2, IGKJ1,
TFF3, ERLEC1P1, PRSS51, RP11-231C14.6, CA3, PTCHD3P1, RGS5, NOS2, RP11-141C7.2, CRNN, SIGLEC6, RP11-369J21.13, SMIM10L2B, LINC02572, ADH1C, ZNF727, OR2A1, AC010547.9, IGKJ2, AC130709.1, HMGN2P35, GS1-259H13.13, WEE2, KRT1, SIGLEC17P,
ADAD2, CDX1, HMGN2P15, CCDC181, H3P4, TDH, ANTXRLP1, OR52V1P, FAM90A2P, TRAV8-3, AC108938.5, MUCL3, INHCAP, AC131097.4, IGKJ4, NUS1P2, RP11-307N16.6, RSU1P3, VPS11, RP6-24A23.6, FAM90A1, GRIFIN, CLEC3B, CYP4F24P, ZFP90,
LDC1P, PNOC, CSPG4P5, GPR79P, FAM238A, MUC3A, TRGV1, SYT14P1, CADM3, MYCN, PRR13P1, RP11-65B7.2, RP11-885B4.2, GOLGA8M, AC005779.2, ZNF705A, RNF186, IGHE, MIPEPP3, IDSP1, AC007875.2, RP11-382B18.5, RP11-96C23.11, PRSS2, TRBV27,
FMO2, TNNI3K, RP11-73B2.6, ERICH6, FGF14, RP11-113C12.4, RP11-119J18.1, HCG22, IGHJ6, MUC22, SSPOP, NDRG2, FXYD2, DEFB109A, PARP4P3, AC016582.2, TSSK1B, RP11-748H22.1, REP15, OR5BT1P, AC023908.1, BMS1P21, RP11-402G3.5, GRM5, RP11-74M13.5,
PGAM2, RNY4P13, REG3A, SAA2-SAA4, SCN3A, UBE2Q2P6, AC144568.4, CTD-2285G11.1, RP11-144C15.1, ACSM5P1, DEFB109B, FEZF2, RP11-15B24.3, FXYD6-FXYD2, KRTDAP, DLGAP2, RP11-1036E20.7, RP11-613H2.1, MGAM2, RP11-166N6.3, MS4A15, ENPP7P2, RASA4DP, AC213203.1, CTD-2666L21.1,
CTD-2547E10.6, RP11-119D9.4, PAH, RP4-809F18.1, RP11-508N22.9, AC096579.13, RP11-574E24.3, CTB-16J4.1, MYBPC1, CEACAM20, RP11-1223D19.1, UGT2A3, PTP4A1P6, MRPL42P4, OR2A9P, TPTE2, RP11-433C9.3, CLDN34, RP11-303G3.6, AC004381.8, CYP4F29P, RP11-211N8.3, PRAC2, PFN1P4, UBE2Q2P11,
RP5-937E21.8, PFN1P10, IGHD, OR5BA1P, CYP2G1P, RP11-404P21.9, TMEM238L, YWHAEP7, CFAP99, CHL1, ACR, PPP1R2P2, AC090958.5, RP13-228J13.10, GCSHP3, FOXS1, KIF28P, RPL13, RP11-848P1.9, PFN1P3, RP11-741G21.1, RP11-403P17.5, SAA1, CCDC179, CFAP47
